# positive regulation of G2/M transition of mitotic cell cycle

Organism: Candida parapsilosis CDC317
Source: Gene Ontology annotations
Aspect: biological process
Evidence codes: IEA electronic annotation

Any signaling pathway that activates or increases the activity of a cell cycle cyclin-dependent protein kinase to modulate the switch from G2 phase to M phase of the mitotic cell cycle.

Genes annotated directly: acts upstream of or within, IEA (9):
GIN4, CLB2, CPAR2_704020, KIN3, DBF2, HOG1, IPL1, PTP1, CDC5

Further genes annotated to more specific terms (2):
- CPAR2_102450 (phosphatase regulator)
- RIM15 (protein kinase)

Identifier: GO:0010971
Synonyms: positive regulation of mitotic entry
Parent terms: is a regulation of G2/M transition of mitotic cell cycle; is a positive regulation of mitotic cell cycle phase transition; is a positive regulation of cell cycle G2/M phase transition
Regulates: positively regulates G2/M transition of mitotic cell cycle
Child terms with annotated genes: positive regulation of G2/M transition of mitotic cell cycle involved in cellular response to nitrogen starvation (2)
